# negative regulation of cellular amide metabolic process (GO:0034249)

Organism: Saccharomyces cerevisiae
Source: YeastEnrichr library GO Biological Process 2018
Set type: genes annotated to a Gene Ontology biological process

Genes (22):
- DHH1 (DExD/H-box ATP-dependent RNA helicase DHH1)
- RPL16B (60S ribosomal protein uL13 RPL16B)
- EBS1 (Ebs1p)
- NOT3 (CCR4-NOT core subunit NOT3)
- MRPL23 (mitochondrial 54S ribosomal protein uL13m MRPL23)
- CAF20 (Caf20p)
- MPT5 (Mpt5p)
- ORM1 (sphingolipid homeostasis protein ORM1)
- SSD1 (mRNA-binding translational repressor SSD1)
- VTS1 (Vts1p)
- RPL16A (60S ribosomal protein uL13 RPL16A)
- SBP1 (Sbp1p)
- PUF6 (Puf6p)
- PUF4 (Puf4p)
- NOT5 (CCR4-NOT core subunit NOT5)
- POP2 (CCR4-NOT core DEDD family RNase subunit POP2)
- ASC1 (40S ribosomal protein RACK1 ASC1)
- ORM2 (sphingolipid homeostasis protein ORM2)
- EAP1 (Eap1p)
- NPL3 (mRNA-binding protein NPL3)
- CAF40 (CCR4-NOT core subunit CAF40)
- SNF1 (AMP-activated serine/threonine-protein kinase catalytic subunit SNF1)
